Mental Retardation, X-Linked
Homo sapiens, DisGeNET, all sources

UMLS: C1136249
Class: Disease or Syndrome

Score 0.3 or more (29):
- IL1RAPL1 (interleukin 1 receptor accessory protein like 1)
- ZNF711 (ZFX family zinc finger ZNF711)
- ZNF41 (zinc finger protein 41)
- UPF3B (UPF3B regulator of nonsense mediated mRNA decay)
- RAB39B (RAB39B, member RAS oncogene family)
- ZNF674 (zinc finger protein 674)
- SYP (synaptophysin)
- ATRX (ATRX chromatin remodeler)
- DLG3 (discs large MAGUK scaffold protein 3)
- OPHN1 (oligophrenin 1)
- PQBP1 (polyglutamine binding protein 1)
- SLC6A8 (solute carrier family 6 member 8)
- CASK (calcium/calmodulin dependent serine protein kinase)
- PAK3 (p21 (RAC1) activated kinase 3)
- ZMYM3 (zinc finger MYM-type containing 3)
- IQSEC2 (IQ motif and Sec7 domain ArfGEF 2)
- AGTR2 (angiotensin II receptor type 2)
- GDI1 (GDP dissociation inhibitor 1)
- ARHGEF9 (Cdc42 guanine nucleotide exchange factor 9)
- FGD1 (FYVE, RhoGEF and PH domain containing 1)
- ARHGEF6 (Rac/Cdc42 guanine nucleotide exchange factor 6)
- DIPK2B (divergent protein kinase domain 2B)
- BRWD3 (bromodomain and WD repeat domain containing 3)
- ZNF81 (zinc finger protein 81)
- MAOA (monoamine oxidase A)
- XK (X-linked Kx blood group antigen, Kell and VPS13A binding protein)
- PCDH19 (protocadherin 19)
- PTCHD1 (patched domain containing 1)
- RAB40AL (RAB40A like)

Score 0.1 to 0.3 (4):
- MECP2 (methyl-CpG binding protein 2)
- KDM5C (lysine demethylase 5C)
- PHF8 (PHD finger protein 8)
- ARX (aristaless related homeobox)

Score below 0.1, mostly text-mined (105):
FMR1, CUL4B, AFF2, RPS6KA3, L1CAM, AP1S2, MBD2, ABCG2, ATR, ACSL4, SOX3, GRIA3, HSD17B10, SLC16A2, SMARCA1, SMS, UBE2A, SLC9A6, FTSJ1, PHF6, ZCCHC12, ARHGAP1, F9, G6PD, REST,
CDKL5, MED12, ATP6AP2, IL1RAPL2, BLTP1, CACUL1, ALAS2, AR, PHOX2A, STS, ARSD, CALCR, CALR, CD34, CHD3, CHM, CLCN4, DAXX, DMD, ELK1, FGF13, GFAP, GH1, HCFC1, AGFG1,
HTC2, IL1A, IL1B, IL1RAP, OCRL, PRKN, PDC, PLP2, POU3F4, RASGRF1, RBBP7, RDXP2, SMARCA2, SMARCA4, SOS1, SYN1, TERC, TSPAN7, TP53, TYMS, XIST, ZMYM2, USP9X, UXT, IL18RAP,
HUWE1, OLIG2, GPHN, MAGED2, MID2, RCOR1, NCS1, MRX73, PAMR1, RPS6KA6, ZDHHC9, VCX3A, DTL, WWOX, IL17RB, NXF5, THOC2, SHROOM4, NLGN4X, PJA1, WNK3, MUL1, KDM7A, TMEM47, TMEM185A,
CBLL2, ZDHHC15, MRX81, NEXMIF, MRX82
